Organism: Homo sapiens
Source: MSigDB 2026.2.Hs, Human Phenotype Ontology

Members (15):
APC, BMPR1A, COL4A3, COL4A4, COL4A5, COL4A6, CTNNB1, GREM1, MUTYH, NAB2, NOTCH3, PDGFRB, POT1, SPRED1, STAT6

Set: HP_SOFT_TISSUE_NEOPLASM
Soft tissue neoplasm. A tumor (abnormal growth of tissue) that arises from the soft tissue. The most common types are lipomatous (fatty), vascular, smooth muscle, fibrous, and fibrohistiocytic neoplasms. [NCIT:C3377]
Exact source: HP:0031459
